Organism: Drosophila melanogaster
Source: Alliance of Genome Resources disease annotations
Evidence codes: IEA electronic annotation

Associated genes (1):
- Cul4 (Cullin 4): implicated via orthology, IEA based on CUL4B (Hsa)

Disease: syndromic X-linked intellectual disability Cabezas type
A syndromic X-linked intellectual disability characterized by intellectual deficit, muscle wasting, short stature, hypogonadism, and abnormal gait, with variable occurrence of prominent lower lip, kyphosis, joint hyperextensibility, tremor, decreased fine motor coordination and impaired speech that has material basis in mutation in the CUL4B gene on chromosome Xq24.
Identifier: DOID:0060822
Synonyms: Cabezas syndrome; Cabezas syndrome; syndromic X-linked mental retardation 15; Cabezas X-Linked Mental Retardation Syndrome; CUL4B-RELATED X-LINKED INTELLECTUAL DISABILITY; mental retardation, X-linked, syndromic 15 (Cabezas type); MRSS
Parent terms: is a syndromic X-linked intellectual disability; is a hypogonadism; is a Growth Disorders
